Organism: Homo sapiens
Source: Rat Genome Database disease ontology annotations
Evidence codes: IAGP association of genotype and phenotype

Genes annotated directly (1):
- TCIRG1 (T cell immune regulator 1, ATPase H+ transporting V0 subunit a3): IAGP from ClinVar PMID:25741868

Further genes annotated to more specific terms (1):
CSF1R

Disease: Dysosteosclerosis
Identifier: DOID:9006667
Parent terms: is a osteosclerosis
Child terms with annotated genes: BRAIN ABNORMALITIES, NEURODEGENERATION, AND DYSOSTEOSCLEROSIS (1)
